# positive regulation of cardiocyte differentiation (GO:1905209)

Organism: Homo sapiens
Source: miEAA, GO Annotations mature

microRNAs (1):
- hsa-miR-133a-3p
